GO term: FAD-dependent H3K4me/H3K4me3 demethylase activity
Species: Rattus norvegicus
Database: Gene Ontology annotations
Description: Catalysis of the removal of a methyl group from a di- or a monomethyl-lysine residue at position 4 of the histone H3 protein. This is a flavin adenine dinucleotide (FAD)-dependent amine oxidation reaction.
Identifier: GO:0140682
Synonyms: histone H3-di/monomethyl-lysine-4 FAD-dependent demethylase activity
Parent terms: is a oxidoreductase activity, acting on paired donors, with incorporation or reduction of molecular oxygen; is a histone H3K4 demethylase activity
Aspect: molecular function
Evidence codes: IEA electronic annotation; ISO sequence orthology; ISS sequence or structural similarity

Genes annotated directly (2):
- Kdm1b (lysine demethylase 1B): enables, IEA; ISO
- Kdm1a (lysine demethylase 1A): enables, IEA; ISS; ISO
